Organism: Homo sapiens
Source: DisGeNET, all sources
Class: Disease or Syndrome

Score below 0.1, mostly text-mined (19):
PKD1, PKD2, PRKD1, ALB, CDK5, CUX1, GATA6, HGF, PIP, PRL, ROBO2, HNF1B, TSC2, TULP3, PKD2L1, RAPGEF5, BAIAP2, HILPDA, ANKS6

Disease: cystic disease
UMLS: C0334054
